# neurodegeneration with brain iron accumulation 5

Organism: Homo sapiens
Source: Rat Genome Database disease ontology annotations
Evidence codes: IAGP association of genotype and phenotype; ISS sequence or structural similarity

A neurodegeneration with brain iron accumulation that has material basis in X-linked dominant inheritance of mutation in the WDR45 gene on chromosome Xp11.23.

Genes annotated directly (2):
- LOC126863256: IAGP from ClinVar PMID:28492532
- WDR45 (WD repeat domain 45): IAGP from ClinVar; IAGP from OMIM; IAGP from ClinVar PMID:16199547; 9 more

Identifier: DOID:0110739
Synonyms: BETA-PROPELLER PROTEIN-ASSOCIATED NEURODEGENERATION; BPAN; NBIA5; SENDA; STATIC ENCEPHALOPATHY OF CHILDHOOD WITH NEURODEGENERATION IN ADULTHOOD
Parent terms: is a X-linked dominant disease; is a neurodegeneration with brain iron accumulation
